GO term: endoplasmic reticulum chaperone complex
Species: Drosophila melanogaster
Database: Gene Ontology annotations
Description: A protein complex that is located in the endoplasmic reticulum and is composed of chaperone proteins, including BiP, GRP94; CaBP1, protein disulfide isomerase (PDI), ERdj3, cyclophilin B, ERp72, GRP170, UDP-glucosyltransferase, and SDF2-L1.
Identifier: GO:0034663
Synonyms: ER chaperone complex
Parent terms: is a endoplasmic reticulum protein-containing complex
Aspect: cellular component
Evidence codes: IBA biological aspect of ancestor; IPI physical interaction

Genes annotated directly (6):
- Xport-B (exit protein of rhodopsin and TRP B): part of, IPI with Hsc70-3 PMID:26456832
- Hsp83 (Heat shock protein 83): part of, IPI with Xport-A, FB:FBgn0289994 PMID:22099462
- Xport-A (exit protein of rhodopsin and TRP A): part of, IPI with Hsp83, FB:FBgn0289994 PMID:22099462
- Hsp27 (Heat shock protein 27): part of, IPI with Hsp83, Xport-A PMID:22099462
- Grp170 (Grp170 co-chaperone): part of, IBA
- Hsc70-3 (Heat shock protein 70 cognate 3): part of, IPI with Xport-B PMID:26456832; IBA
